Organism: Homo sapiens
Source: Enrichr library Rare Diseases AutoRIF Gene Lists
Set type: genes associated with a disease
Resource: https://amp.pharm.mssm.edu/geneshot/

Genes (272):
ABLIM3, ACAD10, ACCS, ACTN4, AFAP1L1, AGA, ALDH1A1, ALK, AMER1, AMER2, AMER3, AMH, ANKH, APC, APCS, AREG, ARHGEF1, ASTN1, ASXL1, AXL, BAK1, BARD1, BAX, BBC3, BCL2L1,
BCR, BDNF, BIRC3, BIRC5, BIRC8, BMP7, BNIP1, BRCA1, BRCA2, BRIP1, C1S, CA2, CASP3, CASP7, CASP8, CASP9, CAST, CCN1, CCN2, CD2, CD2AP, CD5, CD99, CDH1, CDH13,
CDK4, CDKN1A, CDKN1B, CDKN1C, CDKN2A, CDKN2B, CDKN2C, CDKN2D, CDX1, CEACAM5, CEBPG, CHEK2, CIAO1, CIC, CLCN7, CNTN6, COL4A3, COL4A4, CTCF, CTNNB1, CTR9, CTSS, CX3CL1, CXCL1, DAPK1,
DCC, DDX1, DDX10, DGCR8, DICER1, DLK1, DNMT1, DROSHA, EGF, EGFR, EGR1, ELOVL6, ERBB2, EREG, FAP, FBXW7, FERMT3, FGF3, FH, FJX1, FLT3, FOS, FSHB, GAN, GAPDH,
GATA4, GEM, GLRA3, GPC3, GPC4, GSTP1, HAND2, HBEGF, HCCS, HFE, HGF, HLA-A, HLA-B, HRAS, ICAM1, IGF2, IL11, IL17B, INA, ING2, INS, INS-IGF2, IRF1, IRF2, IRX3,
IRX5, IRX6, JUNB, KCNQ1, KIN, KY, LAMB2, LDLRAD3, LEMD3, LMX1B, LRP5, MAFB, MAGEA1, MAGEA3, MDM2, MECP2, MEIS1, MEIS2, MEN1, MEST, METTL4, MGMT, MLH1, MMP14, MPPED1,
MRE11, MSH6, MYC, MYCN, MYO18A, MYOD1, NBN, NCAM1, NDC80, NEIL3, NGFR, NMD3, NNAT, NPHS1, NPHS2, NPM1, NR3C1, NR5A1, NRAS, NSF, OLAH, OSTM1, PALB2, PAX2, PAX3,
PAX5, PAX6, PAX7, PAX8, PAX9, PCDH1, PDGFB, PEG10, PEG3, PGF, PHOX2B, PKD1, PKD2, PLCE1, PLEKHM1, PMS2, POLE, PON1, PON2, PON3, POU6F2, PPP2R1A, PPP2R1B, PRRG4, PTEN,
PTER, PTH, RAD50, RAD51C, RALGDS, RASSF1, RB1, REL, RELA, REN, RHO, ROR1, ROS1, RSPO1, SCGN, SCRG1, SFRP1, SIX1, SIX2, SKI, SLC1A2, SLC29A3, SLC5A7, SLC7A7, SMCHD1,
SNAI1, SNAI2, SNX10, SOST, SOX9, SP1, SP2, SP3, SPP1, SRC, SRY, SST, STK17A, SUFU, SWAP70, TCF21, TCIRG1, TERT, TGFB1, THBS1, TIMP3, TNF, TNFRSF1B, TNFRSF25, TNFSF10,
TNR, TP53, TP73, TRAV12-2, TRIM44, TRPC6, TRPC7, TRPM1, TRPM5, TSSC4, TWIST1, VDAC2, VHL, WNT1, WNT4, WT1, WTAP, WTIP, WWOX, ZNF174, ZNF382, ZNF85

Set: Familial Wilms tumor 2
